Set: MP0002092 abnormal eye morphology
Species: Mus musculus
Database: Enrichr library MGI Mammalian Phenotype Level 3
Set type: genes associated with a phenotype

Genes (927):
Aadat, Abca4, Abca5, Abcc6, Dcc, Abi2, Abl1, Ache, Acvr2a, Adam12, Adam15, Adam17, Adk, Adora2a, Aeyo, Aff1, Agtpbp1, Ahi1, Ahr, Aifm1, Aipl1, Aire, Alcam, Aldh1a1, Aldh1a2, Aldh1a3,
Alkbh1, Alm, Alms1, Alx1, Alx3, Angpt2, Ank2, Ap3b1, Ap3d1, Apaf1, Apc, Apln, Apo, Apob, Apoca, Apoe, Areg, Por, Arhgap35, Arl3, Arl6, Arrd1, Arrd3, Arrd4, Arsb,
Artn, Asc1, Ascl1, Asic2, Bnc1, Asic3, Aspa, Atf4, Atmin, Atoh7, Atox1, Atp1b2, Atrx, Atxn7, Axin2, Axl, BALN2, BALN3, Barhl2, Barx2, Bbs1, Bbs2, Bbs4, Bcar3, Bcl11b, Bcl2,
BDD, Bdnf, Best1, Bey, Bfsp1, Bfsp2, Bhlhe22, Bhlhe23, Bid, Bin3, Bld, Bloc1s3, Bloc1s4, Bloc1s5, Bloc1s6, Bmal1, Bmp4, Bmp7, Bmper, Bmpr1a, Bmpr1b, Brd4, Bub1b, Bub3, Cabp4,
Cacna1f, Cacna2d4, Cacnb2, CAL7, Cask, Casp3, Casp6, Casr, Cat2, Cat4, Cat5, CAT6, Cbfb, Cbs, Ccd, Ccdc88a, Ccl2, Ccl21a, Ccn2, Ccnd1, Ccr2, Ccr7, Ccw, Cdc42, Cdh13,
Cdhr1, Cdk2, Cdk5rap2, Cdkn1a, Cdkn1b, Cdkn1c, Cdkn2a, Cebpa, Cebpe, Cecr2, Celsr1, Cep290, Cfl1, Cftr, Cgct, Chd7, Chm, Chrd, Chrm2, Chrm3, Chrna3, Chrnb2, Chst5, CHTL, Chuk,
Cisd2, Cited2, CL, Clcn2, Clcn3, Clcn7, Cle, Clic4, Cln3, Cln6, Cln8, Cnbp, Cnga3, Cngb1, Cngb3, Coc, Col18a1, Col2a1, Col4a1, Col4a2, Col4a3, Col5a2, Col8a1, Col8a2, Cp,
CPFL2, CPFL4, CPFL6, CPFL7, Cplx3, Cpox, Crb1, CRF21, CRF27, Crim1, Cripto, Crkl, Crocc, Crx, Cry1, Cryaa, Cryab, Cryba1, Crybb2, Cryga, Crygb, Crygc, Crygd, Cryge, Crygf,
Crygs, Csnk2a1, Cstb, Ctnnb1, Ctnnbip1, Ctnnd1, Ctns, Ctrcts, Ctsd, Ctsl, Cx3cr1, Cxcr2, Cyp1b1, Cyp26b1, Cyp7a1, Dab1, Dag1, Dbf, Dbh, DBLR, Dct, Ddb1, DDE, Ddit4, Ddr2,
Dgkd, Dilp3, Dilp4, Disp1, Dkk1, Dkk2, Dlg1, Dlk1, Dlx5, Dlx6, Dmd, Dnajc5, Dnase2b, Dnmt3b, Dock5, Dph1, Dpt, Dscaml1, Dsg3, Dstn, Dtnbp1, E2f1, E2f2, E2f3, Rho,
ECCP, Ece1, Eda, Edaradd, Ednrb, Efemp1, Efnb1, Egfl7, Egflam, Egfr, Egln3, Egr1, Egr2, Egr3, Ehd1, Elane, Elovl4, Emx2, Enc, Eo, eob, Eomes, Ep300, Epas1, Epha2,
Ephb1, Ephb2, Ercc2, Ercc6, Ercc8, Errfi1, exf, exma, Ext1, ey2, Eya1, Eye2, EYES1, F2r, Fanca, Fancd2, Far, Fas, Fat1, Fbxo11, Fes, Fgf10, Fgf8, Fgf9, Fgfr1,
Fgfr2, Fgfr3, fh, Fign, Fkbp8, Fkrp, Flna, Flt1, Fmod, Folr1, Fos, Foxa2, Foxc1, Foxc2, Foxd1, Foxd3, Foxe3, Foxg1, Foxl2, Foxn4, Foxp2, Foxp3, Fras1, Frem1, Frem2,
FRG, Frs2, Fscn2, FSQ, Fst, Fuz, Fyn, Fzd3, Fzd4, Fzd5, Gab1, Galk1, Galns, Gap43, Gas1, Gata3, Gbx2, Gdf11, Gdf6, ge, Gfra2, Gfra3, Gja10, Gja3, Gja8,
Gjb1, Gjd2, Gje1, Glce, Gli2, Gli3, Glrx, Gnat1, Gnat2, Gngt1, Gnpat, Gnptab, Golga1, GPG1, GPG2, GPG3, GPG4, GPG5, Gphn, Gpnmb, Gpr143, Gpr161, Gpx1, Grhl3, Grip1,
Grk1, Grm1, Gsdma3, Gsx1, Gtf2ird1, Gucy2e, Gulo, Gsr, H19, H2ax, Hectd1, Hes1, Hes5, Hesx1, Hexa, Hhex, Hhip, Hif1a, Hip1, Hipk1, Hmgb1, Hmx1, Hoxa13, Hoxa5, Hoxc13,
Hprt1, Hps1, Hps3, Hps4, Hps5, Hps6, Hrdg1, Hs2st1, Hs6st1, Hsd17b4, Hsf1, Hsf4, Hspb2, Hspg2, htr, hug, Hyal2, Iac, Icam1, Idc, Idua, Ifnar1, Ifng, Ift172, Ift57,
Ift88, Igf2, Igh-J, Ikzf2, Il10, Il18, Il6st, In(15)4H, Inhba, Inhbb, Inpp5e, Ins2, Intu, Irx5, Isl1, Itga3, Itga6, Itga9, Itgb1, Itgb1bp1, Itgb2, Itgb3, Itgb4, Jag1, Jmjd6,
JRC, Jun, Kat14, Kat2a, Kat6b, Kcnj10, Kdr, KEC1, Kera, Kif3a, Kif7, Kit, Kitl, Kmt2c, Kmt2e, Kras, Krcn1, Krd, Krt12, Krt14, Krt4, L1cam, Lama1, Lamb2, Lamc1,
Large1, Lcl, Nrl, Lef1, Lep, Lfng, Lgi1, Lgr4, Lhx2, Lif, Lim2, Limk2, Lmna, Lmo4, Lmo7, Lmx1b, Lnopy1, Lnopy2, Lpar1, Lpcat1, Lrat, Lratd1, Lrdg1, Lrdg2, Lrp2,
Lrp5, Lrp6, Lum, Luzp1, Lyst, Mab21l1, Mab21l2, Maf, Mal, Man2b1, Map1b, Map2k1, Map3k1, Mapk8, Mapk8ip3, Mapt, Marcks, Marcksl1, Mbnl1, Mcoln1, Med1, Meis1, Mertk, Mfrp, Mip,
Mir126a, Mitf, Mkks, Mmp14, Mmp2, Mmp7, Mmp9, Modor1, Modor2, Modor3, Mog, Mord2, Mord3, MORQ1, Motr1, Mpaps1, Mpp4, mrct, MRDQ1, MRDQ2, MRDQ3, MRDQ4, MRDQ5, Mt1, Mta1,
Psap, Mthfr, Mycn, Myf5, Myf6, Myh10, Myo7a, Myrf, Naglu, Nav2, Ncam1, Ncdn, Ncoa6, Ncstn, Ndp, Ndst1, Ndufs4, Neb, Nectin1, Nectin3, Neu1, Neurod1, Neurod4, Nf1, Nf2,
Nfatc2, Nfatc3, Nfib, Nfix, Nfkbiz, Ngf, Ngfr, Nhs, Nid1, Nipbl, Nkx6-2, NMF128, NMF131, NMF166, NMF191, NMF195, NMF246, NMF268, NMF67, Nnc1, Nodal, Nog, Nos1, Nos2, Nos3,
Notch2, Nphp1, Nphp4, Npm1, Cnp, Nr2e1, Nr2e3, Nr2f1, Nrarp, Nrcam, Nrtn, Nsdhl, NSE2, Ntrk1, Ntrk2, Nuca, Oat, Oca2, Ods, oe, Ogn, Opa1, OPEY, Opn4, Orai1,
Osr2, Ostm1, Otx1, Otx2, Ovol2, Pah, Pank2, Pax2, Pax3, Pax6, Pcbd1, PCDHG, Pcs1, Pcsk6, Pdcd1, Pde6a, Pde6b, Pde6c, Pde6g, Pdgfb, Pdgfc, Pdgfrb, Pdpk1, Pds5a, Pex7,
Pfas, Pfdn5, Pgap1, Ggt1, Phactr4, Phc1, Phox2b, Pik3ca, Pin1, Pitx2, Pitx3, Pknox1, Plag1, Plat, Plau, Plg, Plk2, Plp1, Ccn3, Plxnd1, Pnn, Pomgnt1, Pou2f1, Pou4f1, Pou4f2,
Pparg, PPD, Ppia, Ppp1r13l, Ppt1, Prdm16, Prkab1, Prkar1a, Prkch, Prkci, Rax, Prlr, Prom1, Prox1, Prph2, Prrx1, Psen1, Psip1, Ptch1, Pten, Ptf1a, Pgf, Ptgs2, Pthlh, Ptk7,
Ptpn11, Ptpn13, Ptpn2, Ptprf, Pygo1, Pygo2, Rab23, Rab38, Rad23b, Raf1, Rag1, Rara, Rarb, Rarg, RAZ, Rb1, Rbl1, Rbp1, Rbp3, Dsc1, RD13, RD14, RD9, Rdh10, Rdh12,
RDP, Rela, Reln, Rere, Rest, RGCS1, RGSC1056, RGSC1152, RGSC1159, RGSC1371, RGSC1465, RGSC1583, RGSC1677, RGSC1752, RGSC1755, RGSC1809, RGSC1820, RGSC258, RGSC300, RGSC301, RGSC400, RGSC435, RGSC657, RGSC834, RGSC921,
RGSC975, RGSC976, RGSC992, Rhob, RKY, Rlbp1, Zfp36, Sag, Rock1, Rom1, Ror2, Rorb, Rp1l1, Rpe65, Rpgrip1l, Rpl24, Rs1, RU2L, Runx2, Rvm, Rxra, Rybp, Ryk, Satb1, Sav1,
Saxo6, Cd36, Scd1, Scn1b, Scrib, Scyl1, Sec24b, Sema3e, Sema4a, Serpinc1, Serpinf1, Sfn, Sftpc, sgl, Sgsh, Sh3bp2, Sh3pxd2b, Sharpin, Shh, shmy, Siae, Sig, Sirt1, Sirt6, Six1,
Six3, Six5, Six6, SKC22, SKC23, SKC3, Ski, Slc12a6, Slc17a5, Slc1a1, Slc1a3, Slc24a5, Slc30a4, Nat2, Slc39a13, Slc39a4, Slc40a1, Slc45a2, Slc4a11, Slc4a3, Slc4a7, Slc6a6, Slc7a3, Smad2, Smo,
Snai2, Snap25, Soat1, Socs1, Sod2, Sord, Sort1, Sox11, Sox2, Sp1, Sparc, Spi1, Spry2, Sptbn4, Src, Srebf2, Srsf1, Sstr1, Sstr2, Stambp, Stat1, Stim1, Stk11, STOL, Supt20,
Sv2b, Synch1, Syne1, Tbc1d32, Tbx10, Tbx15, Tcm, Tcof1, Tcra-J, Tdo2, Terc, Tfam, Tfap2a, Tfb1m, Tgfa, Tgfb1, Tgfb2, Thbs1, Thim, Thrb, Timp3, tip, TIRS, Tkt, Tlr4,
Tmem98, TMGC22, TMGC23, TMGC24, TMGC25, TMGC29, TMGC36, Tnfrsf1a, Tom1l2, Traf6, Trappc6a, Trim2, Trp53, Trp53bp2, Trp63, Trp73, Trpm1, Tspan12, Ttpa, Tub, Tulp1, Tulp3, Twsg1, Tyr, Tyro3,
Tyrp1, Uchl3, Unc119, Ush1c, Ush2a, UWL, Vav2, Vax1, Vax2, Vegfa, Vegfb, Vldlr, Vps33a, Vsx1, Vsx2, Whrn, Wld, Wnt7b, Wt, WUF, Xpa, Xrcc5, Zeb1, Zic3, Zic5
